GO term: protein folding in endoplasmic reticulum
Species: Macaca mulatta
Database: Gene Ontology annotations
Description: A protein folding process that takes place in the endoplasmic reticulum (ER). Secreted, plasma membrane and organelle proteins are folded in the ER, assisted by chaperones and foldases (protein disulphide isomerases), and additional factors required for optimal folding (ATP, Ca2+ and an oxidizing environment to allow disulfide bond formation).
Identifier: GO:0034975
Synonyms: oxidative protein folding; protein folding in ER
Parent terms: is a protein folding
Aspect: biological process
Evidence codes: IBA biological aspect of ancestor; IEA electronic annotation

Genes annotated directly (6):
- DNAJC10 (DnaJ heat shock protein family (Hsp40) member C10): involved in, IEA
- DNAJC3 (DnaJ heat shock protein family (Hsp40) member C3): involved in, IBA
- ERO1A (endoplasmic reticulum oxidoreductase 1 alpha): involved in, IEA; IBA
- ERO1B (endoplasmic reticulum oxidoreductase 1 beta): involved in, IBA; IEA
- ERP29 (endoplasmic reticulum protein 29): involved in, IBA
- P4HB (prolyl 4-hydroxylase subunit beta): involved in, IEA
